Signature: pancreatic ductal adenocarcinoma
Species: Homo sapiens
Database: PTMsigDB
Category: disease-associated sites curated by PhosphoSitePlus

Proteins with sites that go up (20):
- ABL1 (ABL proto-oncogene 1, non-receptor tyrosine kinase): Y204 up; PMID 27014871
- ACOT4 (acyl-CoA thioesterase 4): S392 up; PMID 33148467
- CAMK1 (calcium/calmodulin dependent protein kinase I): T177 up; PMID 27014871
- DDX5 (DEAD-box helicase 5): Y593 up; PMID 27014871
- FOS (Fos proto-oncogene, AP-1 transcription factor subunit): T232 up; PMID 27014871
- IRAK4 (interleukin 1 receptor associated kinase 4): T345 up; PMID 29363544
- IRS1 (insulin receptor substrate 1): S636 up; PMID 27014871
- ITGB4 (integrin subunit beta 4): Y1510 up; PMID 27014871
- LMNA (lamin A/C): S392 up; PMID 27014871
- MYC (MYC proto-oncogene, bHLH transcription factor): S62 up; PMID 27014871
- NPM1 (nucleophosmin 1): S48 up; PMID 25071014
- P68431: K4-m2 up
- PIN1 (peptidylprolyl cis/trans isomerase, NIMA-interacting 1): S138 up; PMID 34052323
- PLCG2 (phospholipase C gamma 2): Y753 up; PMID 27014871
- RELA (RELA proto-oncogene, NF-kB subunit): S536 up; PMID 29363544
- RPS6KA1 (ribosomal protein S6 kinase A1): T573 up; PMID 27014871
- RPS6KA5 (ribosomal protein S6 kinase A5): S376 up; PMID 27014871
- TAGLN2 (transgelin 2): S145 up; PMID 30041673
- TERT (telomerase reverse transcriptase): T249 up; PMID 32214089
- VCP (valosin containing protein): S784 up; PMID 34680224

Proteins with sites that go down (10):
- KRT8 (keratin 8): S432 down; PMID 27014871
- AKT1 (AKT serine/threonine kinase 1): S124 down; PMID 27014871
- GJA1 (gap junction protein alpha 1): S368 down; S279 down; S282 down; PMID 24742583
- BID (BH3 interacting domain death agonist): S78 down; PMID 27014871
- GRK1 (G protein-coupled receptor kinase 1): S21 down; PMID 27014871
- SMAD1 (SMAD family member 1): S187 down; PMID 27014871
- PDGFRA (platelet derived growth factor receptor alpha): Y849 down; PMID 27014871
- ACTC1 (actin alpha cardiac muscle 1): Y55 down; PMID 27014871
- LDHA (lactate dehydrogenase A): K5-ac down
- SMAD2 (SMAD family member 2): T220 down; S250 down; PMID 27014871

Proteins with sites that go both ways (2):
- RAF1 (Raf-1 proto-oncogene, serine/threonine kinase): Y341 up; S296 down; PMID 27014871
- RPS6KB1 (ribosomal protein S6 kinase B1): T421 up; S371 up; S418 down; PMID 27014871
